Organism: Homo sapiens
Source: Harmonizome
Sets of proteins targeted by drugs by manual literature curation

## (1-HYDROXYHEPTANE-1,1-DIYL)BIS(PHOSPHONIC ACID)
Genes: GGPS1

## 2-({2-[(3-HYDROXYPHENYL)AMINO]PYRIMIDIN-4-YL}AMINO)BENZAMIDE
A benzamide that has formula C17H15N5O2. (Chemical Entities of Biological Interest Ontology, CHEBI_40332)
Genes: MAPK8

## 4-(4-propoxy-1H-pyrrolo[2,3-b]pyridin-3-yl)pyrimidin-2-amine
Genes: CCNA2

## N-ACETYL-L-PHENYLALANYL-4-[DIFLUORO(PHOSPHONO)METHYL]-L-PHENYLALANINAMIDE
A subsituted L-phenylalanyl-L-phenylalaninamide dipeptide. It is a potent inhibitor of protein tyrosine phosphatase. (Chemical Entities of Biological Interest Ontology, CHEBI_47379)
Genes: PTPN1

## (S)-2-CHLORO-N-(1-(2-(2-HYDROXYETHYLAMINO)-2-OXOETHYL)-2-OXO-1,2,3,4-TETRAHYDROQUINOLIN-3-YL)-6H-THIENO[2,3-B]PYRROLE-5-CARBOXAMIDE
Genes: PYGM

## N'-(6-aminopyridin-3-yl)-N-(2-cyclopentylethyl)-4-methyl-benzene-1,3-dicarboxamide
Genes: KDR

## 2-(2-{2-[(BIPHENYL-4-YLMETHYL)-AMINO]-3-MERCAPTO-PENTANOYLAMINO}-ACETYLAMINO)-3-METHYL-BUTYRIC ACID METHYL ESTER
Genes: MMP3

## C-(1-Azido-Alpha-D-Glucopyranosyl) Formamide
Genes: PYGM

## (3R,4S)-1-{6-[3-(METHYLSULFONYL)PHENYL]PYRIMIDIN-4-YL}-4-(2,4,5-TRIFLUOROPHENYL)PYRROLIDIN-3-AMINE
Genes: DPP4

## N-({4-[(2-aminopyridin-4-yl)oxy]-3-fluorophenyl}carbamoyl)-2-(4-fluorophenyl)acetamide
Genes: MET

## Insulin Detemir
Genes: ALB, INSR

## 4-(2-amino-1,3-thiazol-4-yl)phenol
Genes: LTA4H

## N~2~-1H-benzimidazol-5-yl-N~4~-(3-cyclopropyl-1H-pyrazol-5-yl)pyrimidine-2,4-diamine
Genes: ERN1

## Methylphosphonic Acid Ester Group
Genes: ACHE

## 1-{7-cyclohexyl-6-[4-(4-methylpiperazin-1-yl)benzyl]-7H-pyrrolo[2,3-d]pyrimidin-2-yl}methanamine
Genes: CTSK

## 5-[3-(2-METHOXYPHENYL)-1H-PYRROLO[2,3-B]PYRIDIN-5-YL]-N,N-DIMETHYLPYRIDINE-3-CARBOXAMIDE
Genes: ABL1

## 3-(5-{[4-(AMINOMETHYL)PIPERIDIN-1-YL]METHYL}-1H-INDOL-2-YL)QUINOLIN-2(1H)-ONE
Genes: CHEK1

## N-ethyl-4-{[5-(methoxycarbamoyl)-2-methylphenyl]amino}-5-methylpyrrolo[2,1-f][1,2,4]triazine-6-carboxamide
Genes: MAPK14

## N-{[(2S,3S)-3-(ETHOXYCARBONYL)OXIRAN-2-YL]CARBONYL}-L-ISOLEUCYL-L-ISOLEUCINE
Genes: CTSB

## 5-CHLORO-THIOPHENE-2-CARBOXYLIC ACID ((3S,4S)-4-FLUORO- 1-{[2-FLUORO-4-(2-OXO-2H-PYRIDIN-1-YL)-PHENYLCARBAMOYL]-METHYL}-PYRROLIDIN-3-YL)-AMIDE
Genes: F10

## Coagulation factor VIIa
Genes: F10, F3, F7, GGCX, HPN, TFPI

## D-Phenylalanine
The D-enantiomer of phenylalanine. (Chemical Entities of Biological Interest Ontology, CHEBI_16998)
Genes: KYAT1, CRH, SLC16A10, SLC7A5

## 2-(4-(2-HYDROXY-3-(ISOPROPYLAMINO)PROPOXY)PHENYL)ETHANAMIDE
Genes: LTF, PLA2G2E

## 2,4-Difluorobenzyl Alcohol 2,4-Difluoro-1-(Hydroxymethyl)Benzene
Genes: ADH1C

## (Diaminomethyl-Methyl-Amino)-Acetic Acid
Genes: CKM

## (2S)-4-(2,5-DIFLUOROPHENYL)-N,N-DIMETHYL-2-PHENYL-2,5-DIHYDRO-1H-PYRROLE-1-CARBOXAMIDE
Genes: KIF11

## (1S)-2-(1H-INDOL-3-YL)-1-[({5-[(E)-2-PYRIDIN-4-YLVINYL]PYRIDIN-3-YL}OXY)METHYL]ETHYLAMINE
Genes: PKIA, PRKACA

## 2,4-Diamino-5-(3,4,5-Trimethoxy-Benzyl)-Pyrimidin-1-Ium
A pyrimidinium salt that has formula C14H19N4O3. (Chemical Entities of Biological Interest Ontology, CHEBI_46235)
Genes: DHFR

## ETHYL (1E)-2-PHENYL-N-(SULFOOXY)ETHANIMIDOTHIOATE
Genes: LCT

## ISOQUINOLINE-5-SULFONIC ACID (2-(2-(4-CHLOROBENZYLOXY)ETHYLAMINO)ETHYL)AMIDE
Genes: AKT2, GSK3B, PKIA, PRKACA


Collection: DrugBank Drug Targets
